# transcription initiation at RNA polymerase I promoter

Organism: Homo sapiens
Source: Harmonizome dataset GO Biological Process Annotations 2025
Set type: biological process
Association: gene-biological process associations from curated gene annotations
Measurement: association by literature curation

Genes (8):
CAVIN1 POLR1E POLR1G RRN3 TAF1 TAF1B TAF1C UBTF

Link: http://amigo.geneontology.org/amigo/term/GO:0006361
